Colon_Grade07_1950genes
Homo sapiens, GeneSigDB

SuppTable2. Genes with differential expression (P < 1e-07) between colon tumors and normal mucosa. Normal colonic mucosa was obtained (n = 30) and paired tumor specimens (n=73) of patients with primary adenocarcinomas of the colon who were treated at the Department of General Surgery, University Medical
Center, Gottingen, Germany.  Of these there were 33 lymph node–negative tumors [T3-T4N0M0 UICC stage II] and 40 lymph node–positive tumors (T2-
T4N1-N2M0; UICC stage III). Tissue contained at least 70% of tumor cells.

Tissue: Colon
Study organism: Human
Platform: Custom cDNA Array
Source paper: PMID 17210682, SuppTable21

Genes (1613):
CNN2, MTHFD1, CYB561, ALYREF, NONO, RAD51D, RBBP6, SPACA9, NCBP1, PDIA2, SPOCD1, ABCG2, TES, POLA2, CYP2S1, SPRY1, RMND5A, MRPL57, EML1, AP3B1, MIF, PLCB3, MCM5, RPUSD1, NSDHL,
COPS8, MTOR, AC145207.1, CRCP, CFAP300, B4GALT2, RPL12, CNTN4, TUBA1B, GAA, BEAN1, ST3GAL2, CYBA, RPL31, ABHD2, LDHA, THEMIS2, VAT1L, ABCA2, ATF6B, ZNG1B, HMGCR, AC233700.2, PAIP1, FBRS,
ZNF343, FOSL1, ATP13A3, HLA-DOB, AKT1, MRPL32, SYAP1, TPM3, RIOX1, KCTD20, ST8SIA2, WDR36, MAPK13, SSBP1, DAD1, SHISA5, FBXO17, DCK, CHCHD2, H6PD, TBX3, U2AF2, PFKL, RP11-91M9.2, ADM,
MTMR14, NOC2L, PSMD14, EIF4G2, KPNA3, MELTF, PDCD5, TGFBI, LYPLA2, PYCR3, H2AC6, ASF1B, GRN, SLC30A1, GRAMD1B, EXD2, TSEN2, MYC, TCOF1, IDH3B, RRM2, PSMB7, PTBP1, SBNO1, TRMU,
ATAD2, CDC42EP1, EMC10, DEGS1, SEPTIN1, KLRK1, GLO1, ATP11A, HYOU1, SDHAF3, ZNF436, ANXA2P1, NAPEPLD, GART, POLR2F, CRLS1, SBF1, PERP, BRMS1, MARS1, RP11-475N22.4, RBM10, XRN2, TEX264, PYCARD,
SNRPD3, GOLGA2P5, NPFF, PDK4, CPEB4, RPL29, GRHPR, EEF1G, PITX1, HSD17B12, ATP13A1, EP400, AGMAT, TRNT1, SCNN1D, ELAVL4, CNNM3, DDI2, TMEM222, HAGHL, TARBP1, GALR3, AIMP1, CUEDC2, RBM39,
POLDIP3, TNFRSF12A, SCD, TBC1D5, PAQR4, DDX23, NOP53, ESYT2, OTOP2, GET3, SLC12A2, PNPT1, SOAT1, FOXF1, NSD3, MGAT5, MEF2D, SAP18, MRPL13, TRIOBP, TMEM230, NPTX1, CORO7, SOCS4, SRPX,
SF3B4, TARS1, UBAP2, ODC1, XPO4, HIPK1, HDAC3, SSB, DDOST, NDFIP2, PCM1, FAM120A, BDH2, LAPTM4B, SEH1L, NTN3, ACP4, IRAK1, GRK2, TUSC2, PCYT1A, BCL2L1, ZNF12, STK24, PPP2R1A,
CA5A, RPA2, GATA2, ARL8A, PABPC4, ZNF41, B3GALNT2, TMEM259, LMNB1, PSMB5, ETNK1, UBR5, SLC38A12, FABP7, GCH1, M6PR, SUSD1, ADD1, SNRPD2, FBXO32, POLR1C, IMP4, NELFCD, PLXNA1, SSBP4,
NDUFV1, ZNF593, ANKHD1, RPL13, HMGB2, MAF1, PFDN6, PRB3, SEPHS1, TP53INP2, PLOD1, MRPL9, KLHDC2, ULBP3, MRPS5, EVI5L, HLTF, STAT6, BTD, AC233992.8, AL593848.4, NXN, SHB, DUSP18, KBTBD2,
CD46, TNS1, SEM1, NOMO1, SMARCC1, DLGAP4, ZFP57, BUD23, RFWD3, PSMA3, ZSCAN20, AP5Z1, ESPL1, MYLK2, MAGEA5P, CACNB3, MPZL1, PRDX2, STRA13, NDUFV3, MAFG, UBR4, LARGE1, PSMA5, TANGO2,
PPIB, AUP1, SLC6A11, TRPC4AP, GTPBP6, SAXO6, PHF2, SKA3, MFAP2, GPC1, RPS8, ARMCX1, IDH3G, CDKN2B, DDR1, NR3C1, GLB1L2, VKORC1L1, PKN2, IQCB1, SRCIN1, HIC2, SPATA20, CDC123, GARS1,
IDH3A, GUCA2A, SPTBN4, TROAP, TNFRSF10A, SLC2A4, TSC1, MCM3, CD22, TMEM165, USP10, NACC1, NIFK, MAP1S, EID1, FZD8, HABP4, OGT, PYY2, STAB2, TRIM28, RARA, HSPB1, PKN1, ZNF146,
NME2, MFSD11, RPS6, GTF2IRD1, HSD17B1, MELK, CDC37, WASF2, EFHD2, JPT2, PYCR1, EIF4A1, ERH, TBL1X, ZNF668, PRPF3, HNRNPC, ADCY6, GHRH, RP11-164N3.3, CRK, CBLN4, AHCY, JUND, TSPAN32,
RPL35, LONP1, LINC01547, TMSB10, CNBP, TULP4, C8orf33, MIB2, BZW1, LIAS, RNF19A, ANAPC7, NECTIN4, PSMB3, TKT, TBC1D17, FBXO8, H1-4, AC087465.1, SSR2, CHST8, LYL1, ADM5, RDH5, CCNL2,
VKORC1, CHD9, HMGN1, SIRT6, MDM4, NCAPD2, REXO4, MVD, ATRAID, UPF2, PLD1, RPS13, CYP1B1, RNF114, CDV3, CHPF, STIM2, KRT12, PTP4A3, NFYA, ATP6V0A1, ATP6V1F, MAMDC4, THOP1, ZNRD2,
GPATCH2, CASP8, KLKB1, RBBP4, H2AC15, GSS, DPYSL5, SPMIP9, MED24, CDADC1, H1-2, AC005035.2, TAPT1, MPG, IFITM1, EPM2AIP1, PSMD8, MIER2, ADAM33, KCNH6, COL18A1, PRP4K, MEX3B, AMMECR1, MCF2L,
ATP5MC1, POLQ, SF3A3, NUCLEOLIN, NMD3, HNRNPH2, ATP6V1G1, SLC9A3, MGME1, DAAM1, SNIP1, MPV17, THEM6, RPS5, TFDP1, AC005329.7, BCL2L14, DAZAP1, SRP54, SCTR, ZDHHC6, CALR, FRAS1, PHKG2, AKR7A2,
CD276, ETV4, GPRC5C, ZNF598, PVR, PRPF19, LYPLAL1, SPINK13, CACNG8, SELENOP, COX7A2, PLCB4, EIF4E2, SNRPG, TMEM68, VPS26B, ILF2, PLPP2, CPNE7, TRIM51, SLC48A1, PSME3, LMNB2, ALG3, FABP2,
CHPT1, AKAP19, INSIG2, CCDC9, MACROH2A1, NUP210, SEC61A1, LPCAT2, COL5A1, UBQLN1, RPL26, GTF2I, PSAP, AFP, TFB1M, RPS9, XRCC2, ACTR5, IMPDH1, PCDHB5, CANX, DNTTIP1, IL1RAPL1, PSMD4, EPRS1,
CLIP3, APH1B, ADGRB1, USO1, SNRPE, SLC25A37, MCCC2, DNAJC21, NGFR, TLE5, ABL2, EDC4, C1QL1, PAWR, TRAP1, VILL, RPL10A, DNASE1, AIRE, KCNN4, NUCB1, KCMF1, PNN, SLC7A8, DCAF7,
PGD, CASTOR3P, JAK1, MTCH1, HDAC1, OR51A1P, TAAR2, QRSL1, DAP3, HCN2, MLLT1, USP7, IL6ST, CCDC28A, UBE2H, CYC1, NDUFB11, NUP188, LUC7L, BBC3, FEM1A, DSG1, HBBP1, CD82, FXR2,
RPL41, COMMD1, RPL38, STAT3, PABPC5, IGFBP2, H4C1, GTF3A, SOX4, DPM1, FZR1, CYP1A2, ABCF1, KCTD13, PEMT, SZRD1, BCAP31, TPTE2, SYNGR2, MYL6, TAOK3, PES1, LNX1, CDC20, HIPK2,
TCEA2, SLIRP, YKT6, AFF3, BARHL1, DLG3, SNX17, RERE, LDB3, ZMYND8, CCT5, ZNHIT1, RPUSD4, KRT84, NKD1, MYBL1, KIF3C, ADAMTS1, COL4A1, FKBP2, MAPK10, RTN3, SPIDR, FGGY, FHL1,
FAT1, RPL32, TIMM10B, TRAPPC1, RNF144A, ITPR3, AP4B1, INTS7, WDR45B, MCFD2, FANCA, RPL14, ELMOD3, IVL, CHTF18, MPPE1, ZNF419, CD36, OR3A1, KMT2A, COX6B1, GIGYF1, BTAF1, ILF3, APTX,
ATF6, ITSN2, UBA1, UBE2N, GDF11, TNPO1, VEGFB, CDK14, SERTAD4, RP11-993B23.3, INTS12, SLC30A10, PGLYRP4, GPR107, CPT1B, OAZ1, HSPA8, ARHGEF1, CXCL3, CNOT7, PIAS3, SEMA3F, OR5V1, LSM2, LGMN,
CCT7, TIAL1, EIF2B5, ACAP3, AC008481.2, EVPL, TBCA, TALDO1, YWHAH, EIF4A2, DNAJC18, GSK3B, POFUT1, CACNA1I, UBE2S, TRPV2, AMPD3, ACTR2, ACTG1, ARHGEF11, MLLT6, PITPNM1, RABEPK, FBXL8, CACUL1,
ZP2, APMAP, TMEM14B, CDC6, DPP9, RABGGTA, PIGO, SCRIB, ENO1, NBEAL2, RBM3, MED12L, RPS27, SLC35F6, CLDN10, FTHL17, DYNLL1, SEPTIN2, ATIC, TGIF1, SYNCRIP, HMOX2, GGA1, EIF3E, SFXN5,
STOML2, USF2, HOXB8, RPS17, CD63, ING5, ADAM15, TCF3, APOL5, DIP2C, CSTF1, MSI2, YEATS2, PYGO2, SLC2A11, TIMP1, PPIA, PIP4P1, PKP3, A4GALT, CLN6, SSBP3, TFAP2D, RNF7, CALB2,
LSM12, MED16, STIP1, SLC12A9, VRK1, TXLNA, SEC61B, SLCO4C1, AQP8, CAPN11, CHERP, GPS1, ARL5A, MRPL51, SLC30A5, CABYR, RAB35, TOP2A, ATG14, ARHGEF2, CDK1, TXN, ABL1, TRPM2, GARIN4,
PAPOLA, CD160, WNT10B, ZNF787, MDH2, NELFB, UAP1L1, NR2F6, IGHG2, AOC2, PXK, RNH1, PDAP1, LAMP1, SH2D2A, VAV2, HSPBP1, CSTB, NUP107, MAFK, SNTA1, RANBP9, PGF, BACE1, ELOB,
IQSEC2, CIZ1, PIGT, TMEM79, EPHA8, PPP4C, SYNGR1, BPHL, USP5, ADH5, DIAPH1, ADSS1, MLEC, CDKN2A, FUBP1, SLC25A10, PPIF, CDCA7, ANXA5, STRN3, ADRM1, DDX49, AP3D1, KPNB1, FXN,
TOMM40, PPP2CB, MRGBP, SEC13, MRPL37, TOM1L2, UCK1, RAB3C, KLHL42, H2AC14, PHF6, BTG1, MAPK6, SMPD4, KHSRP, THOC3, PLEKHB2, LRRC27, S100A14, EIF4B, ICAM3, PRRC2B, TMEM123, BID, SLC45A1,
MMUT, PRR5, TTI2, MYOD1, CD2BP2, CRYZL1, LAS1L, PLIN3, PPP4R2, CCR7, MZF1, AQP6, HMGB1, SH3GL1, RPS3, DLK2, VASN, CDK17, SLC16A3, ZNF556, PEX10, NEU2, CCR5, GFUS, WBP11,
PNMA2, AMPD2, RAN, ZNF488, KCNA4, PDXK, TOP2B, LYAR, GPR157, DDX39B, NSMCE1, HNRNPA2B1, DCTN1, SACM1L, SLC1A2, GPER1, SYVN1, MARCHF9, KDELR2, RP11-577H5.4, NUTF2, CTDSPL2, RPS19, SYK, OSTF1,
MCM4, TM7SF3, UBA52, ARVCF, RAPGEF1, HSP90B1, CTTN, NELFA, SEC61G, AP1G2, RAD18, SETD1B, HNRNPD, UBE2D3, CELF2, NPPB, ULK2, HMGA1, NKIRAS2, SCAMP4, ZNF14, SLC4A2, PDE6D, POLD2, L3MBTL2,
SLC25A18, ZNF282, DNAAF9, TMED5, HSD17B4, PAX7, AGT, STAT5A, HP, PPHLN1, CC2D1B, FERMT1, HSPE1, SLC4A4, CASK, HDAC10, CBLL1, MED12, SMC1A, BEST2, BCL2L11, RAB11FIP3, EPHA2, FAM151A, SMYD5,
EIF4A3, TBC1D22A, PILRB, TMEM248, BPI, ARHGDIB, ANLN, STT3B, SGTA, GTF2H4, ASPSCR1, MCM7, PMF1, PSME3IP1, TRPS1, SF3A1, ENGASE, ASCL2, EIF3H, PA2G4, NDUFB4, MICAL2, ENY2, FRAT2, RPS18,
PLEKHJ1, HSPA9, CLIC1, RANBP1, NUSAP1, SPRYD3, RPLP0P2, RGS13, RPL8, AXIN1, SND1, TIMP2, FASN, HOMER1, CLIC4, MTHFD2, TMEM43, AL139099.1, CSNK2A2, AP1M1, GPR20, COX6A1, U2AF1, TMBIM6, RPS23,
INPP5D, RPL19, LRFN1, H2BC14, RGL1, SAMD11, C4BPB, HNRNPA1, GFRA1, UBA3, INF2, HM13, GPX4, PCBP2, EEF1D, VTA1, RAD17, RPL27A, ZNF585B, RANBP3, LRFN4, MXI1, PTMA, CREG1, SKAP2,
FAM8A1, EEF2KMT, ANAPC5, MMP14, PSMB8, TBKBP1, DHX9, EXOSC4, ZNF18, HPCAL1, LILRA1, RPL18, BCL7C, ADM2, SORD, ZFP42, CAPZA1, TTC19, MIEN1, EIF5A, DERL1, H1-3, ADGRL1, C19orf48P, EEF1E1,
PIBF1, EML4, FPGS, METTL3, RPN1, PARVB, PSME1, AC093223.1, ADGRG1, AGPS, CHID1, EMC8, CYP7A1, COTL1, STXBP5, DLGAP3, PLOD3, IL17B, PRMT1, TRRAP, KRT18, RBM12, UNG, RTN4IP1, NAGK,
USH1C, PROK2, TAF6, EXOSC6, VPS13C, SLCO4A1, TSC22D4, MYBPC2, NPIPA1, SLC25A36, PNISR, PLOD2, IQCK, POLR2I, SLC27A5, NR1H4, PEX1, TBC1D28, UPP2, GLYR1, ATG4C, PRPF6, PCDH1, PLAC8, GCSH,
ANPEP, RPS14, DNAAF4, IER3, TUFM, PPP1R8, RPL37A, RPL7, LMO4, CXCL1, RRBP1, COASY, API5, CARM1, PDCD11, NFRKB, EIF4H, TMEM63B, UBE3B, STBD1, TOM1, H4C3, SASH1, NDUFS2, ZNF132,
VPS35, NUDT21, RBM34, HDGF, TNPO2, CENPK, GSN-AS1, SFPQ, FKBP9P1, CNKSR2, PABPC3, ADNP, HELZ, NDUFAF1, WNT3, CHD4, YAP1, TTYH3, ADAR, ATXN2L, ASCC3, DLX5, ETFB, TBCC, OR10H3,
ZNF107, SLC26A3, SLC27A3, CKS2, LSR, KLHDC4, PRRG2, TFG, CD81, ATF7IP, DNAJB6, CTSB, PPME1, PSMA7, CTSE, FABP1, SOS1, GNPDA1, MBD3, AAMP, SLC7A1, TAPBP, RPRD1A, FBL, ARHGDIA,
CHST15, ZNF407, HIVEP3, CAPZB, CARHSP1, INTS1, UBFD1, UBQLN4, TIE1, EEF2, TNS2, SHC2, SLC22A17, CREBBP, PLCXD1, NCOA5, TAF2, RMC1, PHYKPL, NFKBIL1, EXD3, RP11-44K6.3, LRATD2, MAGEF1, ULK1,
NDUFAF4, IPO4, PHB2, TRAPPC10, NHSL3, IFT172, PRKAR1A, ZNF687, NTNG2, MORF4L2, ETS2, PSMB4, HSPB6, LRRC59, RBM14, THAP3, CCDC86, SRCAP, BRD4, ANXA2P3, CD99, BMP4, AGXT, TCEAL1, ARPC1B,
ARPC5L, CCDC191, CNPY2, HNRNPM, PAFAH1B3, FKBP8, VPS13B, PDE4DIP, ZNF292, DPP7, APOC4, ANP32A, CCR6, SLC41A3, TMTC3, TRAPPC14, DNAJC8, IKBKB, RAB22A, MEGF8, RPL9, ARPC1A, UNC5B, PLK1, SPAG17,
PRKCSH, CAMKV, TMEM50B, HOMER3, RFC5, TRIM68, CARD14, ZNF207, TPT1, AC105760.2, SYNDIG1, TRPC4, AC013759.1, RPS25, WRNIP1, EML5, NPM1, CAMLG, NUDCD3, GALNT17, TPI1, SLC30A6, NSUN5, NOTCH1, ENG,
RPS2, IL1A, PCNA, COPS7A, RTF2, SDHC, ATP5F1E, CENPB, CDC25B, HNRNPR, HDAC11, PTK2, NMI, KDELR3, RPL36, YWHAE, CATSPERB, DGUOK, PALB2, UBE2C, KNTC1, DRC4, RMND5B, RPS24, FBXW5,
BRAT1, ASB6, BRI3, FAM89B, PSMA6, PDIA3, APEX1, PDZD8, PGAM5, RPP38, DFFA, PHLDB1, CTTNBP2, KATNIP, TMSB4Y, EXOSC5, DNAI2, RPL18A, POR, SSH1, SNRPC, NDUFA7, KCNIP4, PPP3CA, HAP1,
POU2F1, ADI1, SNRPB, PCDH20, COA8, NRP1, TACC2, DHX8, SRP9, GPKOW, CCNO, STX6, SERPINA5, SMAD6, AGAP2, STX10, GUK1, CENPI, CYREN, HSD17B2, ADGRB3, ATP5ME, AC091196.1, CNDP2, PRDM1,
HIC1, GNL3L, TYRO3, MRPL4, XRCC6, CLPB, ZNF148, CNTNAP1, CDIP1, CD1E, PPM1G, PBRM1, TAF9, GNG2, BTNL9, PDIA4, AP1B1, RBM18, FXYD5, SLC22A2, POLD1, ADD3, CHRNG, ACBD6, CSNK2A1,
UCP2, BORCS8-MEF2B, MS4A12, HOXD1, ALG2, AP2S1, ELK1, CUL1, DGCR8, LINC03040, NDUFAF3, PRKDC, TRMT61A, PSMC4, PKM, IMMT, RPS28, TOB2, NR1H3, TPPP, HPS4, H2AZ1, SHMT2, CENPBD1P, CARD11,
OLAH, GTF2A1, RB1, ELF3, ABHD14A, ZNF420, SPATA13, MLLT10, TMPRSS6, IL10, EEFSEC, CCT8, PEPD, DOCK9, CD44, PAQR3, LARP1, SCIMP, LRPAP1, LOXL2, SPTAN1, DBF4B, EMC7, TMEM138, AARS2,
FGFR4, PUS1, PLAAT3, NCAM1, GRM6, INTS6, ABHD11, EPB41L3, DCXR, EVC, DDAH1, XRCC3, ACY1, MRPS23, ITGA6, IGHG1, SF3B3, ZNF607, SAMD10, PARP4, DSCR4, PSME2, CBX5, H2AC17, SRGAP1,
MYADML, CTNNB1, B4GALT7, CNOT11, ITGB5, PSMA1, UGP2, STX16, RTKN, PMM1, TIMCC, REPIN1, RPS11, GRK1, ARK2C, SLC26A2, EGLN2, HOOK2, DCLK1, ETFDH, TARDBP, RCN1, MTRF1L, COX10, CEP20,
BRD7, AKAP11, STAT1, HGS, ZNRF3, CEP97, CXXC5, TUT7, DAB2, PTGES2, DNAJA3, PCDHB14, BGN, RIMS4, S100A11, WNK3, G6PD, ZNF511, UBE3C, BMS1, SUB1, MTMR1, LY6E, UCKL1, ARHGAP39,
QTRT1, UBTF, SS18L1, ZYX, MAGOH, ATXN7L1, NOP58, GSTCD, PSMD3, NCOA6, ANAPC10, RPL22, SLC12A8, NDUFA10, RPS11P1, ANKRD40, SGPP1, NRXN2, ARRDC4, EIF3D, RPL10, MCTS1, FIBP, GPATCH1, ZDHHC12,
GPAA1, OLA1, LAMB1, IL27RA, NBPF4, PTCD3, AE000661.11, PLCXD2, MFGE8, OS9, GUCA2B, CPSF6, ZNF3, RPLP2, NGEF, STK25, GRM7, TCF20, APOL3, IMPDH2, CNTFR, PEX2, ARHGAP4, RPL24, SNTB1,
BLTP2, MEG3, RAD54B, NVL, CKAP5, RAD23A, RRH, ZDBF2, LRTOMT, GSTP1, HRAS, PLA2G6, PCBP1, RPP21, RALY, ZNF287, NUDCD2, GOLGA7, EZH2, H3C11, EFTUD2, SLC29A2, FBXO46, ATP8B1, TMEM39B,
RPL17, TAGLN2, JTB, TUBG1, SCNN1B, HTR1A, VMP1, ANOS1, CCT2, BANF1, FAR1, HSPA5, THRA, HOXB9, ACIN1, GNB2, PTPN11, RPL11, SH3BP1, H2AC19, DOLK, HDLBP, UBL7, RCC1, TRMT2B,
ATP5MF, HERC4, DMTF1, GDI2, TMED7, MATN4, PIGK, DDX51, CSNK1E, RBM17, RMI2, LGALS7, GNB4, RTL6, CLK2, DGCR2, CAND1, NAPRT, ACTL8, SF3A2, KLHDC7B, PHF20, MAML2, CDC42BPB, SAMD1,
TGFBR3, TPST2, AARS1, RPL27, RAB37, SRP72, AC108488.1, SET, UGDH, INTS15, CCDC34, NUDT11, MAPK8IP3
